# idiopathic juvenile osteoporosis

Organism: Mus musculus
Source: Alliance of Genome Resources disease annotations
Evidence codes: IEA electronic annotation; TAS traceable author statement

An osteoporosis with no known cause that is characterized by pain in the back and extremities, walking difficulties, multiple fractures, and radiological evidence of osteoporosis.

Associated genes (2):
- Lrp5 (low density lipoprotein receptor-related protein 5): implicated via orthology, IEA based on LRP5 (Hsa)
- Mtnr1a (melatonin receptor 1A): implicated, TAS (Mtnr1a<em1Stko>) PMID:39413162

Identifier: DOID:12559
Synonyms: childhood-onset primary osteoporosis; idiopathic osteoporosis; juvenile osteoporosis; juvenile primary osteoporosis
Parent terms: is a osteoporosis
